Organism: Homo sapiens
Source: ChEA3 tissue library, osteoblast
Content: genes co-expressed with the factor in samples of this tissue

Co-expressed genes (300):
PRAM1, SH2D3A, RP11-231P20.2, CCR4, SCNN1A, CRTAP, POTEB, C15orf40, SCN7A, CDH17, MTURN, TCEANC2, ADIPOQ, LAIR1, CYP4B1, RP11-467J12.4, CTB-134H23.3, RP11-492D6.3, ACKR2, DNAAF1, XKR4, TMEM105, HAMP, SIAE, SHISA9,
PGPEP1, TRAK2, NUDT16, CACNA1F, TMEM266, CRIPTO, CDHR4, MORN3, ATAD3C, PCDH11Y, SLC9A4, MYO3B, POU2AF1, TSLIG3C, CACNG8, C22orf46P, DUX4L19, ALAD, PLEKHA4, CYP4F8, SLC11A1, GDF11, PABIR3, SAG, MEFV,
ARL5C, CICP8, RP11-566K19.12, RP11-814E24.1, ZSWIM9, YWHAQP5, IGHVII-30-43, EIF4E1B, AL354828.2, RNF125, SLC5A5, FAM153A, RP11-216M21.1, IKZF3, MACC1, RP11-153M7.3, MYO15A, CTC-539A10.7, CD33, STUM, NECTIN4-AS1, BRDT, GGT6, NSRP1, H2BC26,
NUGGC, RP11-10O17.1, P2RX5-TAX1BP3, AC073065.3, FBXW4, HLA-V, AP005901.1, AC110926.4, MOGAT3, HMGB1P39, OPHN1, PALM3, CEACAM22P, FAM221A, SCIMP, RP11-483E23.2, GSG1L, FCAR, RASGRP3, LRRC69, LRG1, TCP10L3, CABP4, ZC3H11D, CIMIP5,
CNDP1, CFAP74, EPB41L4A, KLHL33, BCL2L2, APOBEC3A, RP11-2I17.1, PYHIN1, C12orf60, PCDHA4, SPACA6, MYT1L, C1orf115, C9orf85, CYSLTR1, SLA2, C4orf36, FAM221B, GRAMD4P3, GFI1B, HYAL4, HNRNPA1P40, TNFRSF9, KLHL6, CFAP92,
TAF15, TTC6, PRSS27, GLIPR1L2, CA11, CFAP54, IFT54, SLC24A4, MROH7, GAB2, HOXB13, CTC-281F24.3, CA5A, TCF23, RASSF3, IL40, HERC2P8, NET1, HNRNPA1P54, NIBAN3, USHBP1, RIMS2, SLC14A2, RAB11FIP4, KCNJ5,
CTB-159G17.3, UPB1, RBM22P2, SIGLEC10, KLB, ZC3H8, SLC27A5, DCX, CENPB, SCN2B, HP, SVOPL, ZNF326, REDIC1, SHE, RP4-701O16.5, ASPHD1, GUSBP3, HERC2P5, AGXT, ZIK1P1, VWA5B1, VSIG1, STAP2, MS4A7,
ANP32B, MED15P9, GPR82, ZC3H12D, HINT3, BTNL9, GNRHR2, GUCY2EP, CRX, HBG2, NDUFV3, CTD-3088G3.8, CHRNA7, MCF2L2, SSTR2, MUC4, DRC8, A2ML1, SV2B, ZAN, CSF2RA, SLC16A10, RP11-804M7.1, LRRTM4, DPY19L2P2,
MYOZ3, KIAA1328, MORC4, REXO1L1P, ZBTB8B, ATP1A4, INGX, RP11-331G2.6, PTPN7, SLC35E3, HTR3E, AL353898.1, ASTN2, IGHVII-20-3, CREB3L3, IYD, RASAL1, CYP1A2, NANOG, KIR3DX1, SLC36A2, CHCHD7, ESF1, RNF20, ADGRV1,
ZNF556, ZNF891, NPFFR1, WDPCP, GABRG3, CUX2, AC083899.1, XKR9, ORC4, ASB3, DOCK8, AP4S1, CFAP221, SRGAP3, GXYLT1, SNX8, SULT1B1, USP49, RPS6KA5, RP11-308D16.2, OR1X1P, ACBD7, ABHD12B, ZNF354B, RP11-153I24.5,
LCK, LIN28A, KPNA5, RP11-798K23.3, HRG, PRSS40A, FAM74A4, KIF1C, CASP16P, TMPRSS3, LDHBP1, TMEM182, SPATA21, CDK11B, SYTL1, CACNA1D, SSX2B, TCEAL4, SLC4A5, ITGAL, MGC2752, ELAVL4, RHBG, CCDC25, PSPN,
AL691477.1, RP5-1000K24.2, SLC4A1, HAP1, TRIM41, ZNF707, CDC42BPG, ZIM3, FCRL2, PRB1, MTFMT, RASEF, ALDH1L1, CCDC27, SLC26A8, MIPOL1, ADRA1A, ZNF383, FAM241A, AL049794.1, SYNJ2BP, RPS6P20, SPN, TCEAL3, SVOP

Transcription factor: ZEB1 (zinc finger E-box binding homeobox 1)
